# PMC3102668-pone.0019774.s021.xls-LR4 Vs LR3-up Regulation-Human Gene

Organism: Homo sapiens
Source: Enrichr library Rummagene signatures
Set type: gene sets mined from supplementary tables of open-access papers
Resource: https://rummagene.com/

Labelled up (21):
- ACTN2 (actinin alpha 2)
- AMPD1 (adenosine monophosphate deaminase 1)
- ATP5F1B (ATP synthase F1 subunit beta)
- CACNG1 (calcium voltage-gated channel auxiliary subunit gamma 1)
- CDH5 (cadherin 5)
- CKM (creatine kinase, M-type)
- EGF (epidermal growth factor)
- ENO3 (enolase 3)
- GMPR2 (guanosine monophosphate reductase 2)
- MEF2C (myocyte enhancer factor 2C)
- MYL11 (myosin light chain 11)
- NDUFV2 (NADH:ubiquinone oxidoreductase core subunit V2)
- PGAM2 (phosphoglycerate mutase 2)
- PGK1 (phosphoglycerate kinase 1)
- RAMP1 (receptor activity modifying protein 1)
- RPLP0 (ribosomal protein lateral stalk subunit P0)
- RPLP0P6 (ribosomal protein lateral stalk subunit P0 pseudogene 6)
- RPS20 (ribosomal protein S20)
- RYR1 (ryanodine receptor 1)
- SLC2A4 (solute carrier family 2 member 4)
- TPM2 (tropomyosin 2)

Study: PMC3102668
